Organism: Homo sapiens
Source: Enrichr library DisGeNET
Set type: genes associated with a disease
Resource: https://www.disgenet.org

Genes (910):
EXOSC1, SLC6A14, BMI1, NOD1, TCF7L2, RIPK3, TG, F2RL1, S100A12, RIT1, IL17F, MUC19, GALM, VN1R17P, MT-CO1, IFNG, MIR425, BPI, SLC9A1, MIR3936HG, F2R, GZMB, F11R, TEK, BMP7,
LST1, CD6, HP, S100A1, STAT3, PNKD, ELK4, HGFAC, BCL3, MAPK14, IL6, NDFIP1, CD274, TIMP2, MRGPRX4, FGD2, GPBAR1, CCR2, IBD6, TRPV4, CLCN5, GHSR, EGLN3, ACACA, FOXO1,
TGFB2, IL17C, SETD2, CRK, IMPG2, PAEP, TRBV20OR9-2, DEFB1, SLC39A14, FHIT, POP5, MMP28, MMP14, MTMR3, CSF2, SLC11A1, PRKAA2, ATG16L1, TBP, GPR55, SUFU, ADCY7, TGFA, TP53, FTL,
IL1R1, CDKN1A, PGA5, IQGAP2, PRF1, ZNF831, LGALS2, RABGEF1, ZNF410, FADS2, GPRC6A, NUDT15, TMBIM1, IL2RB, IL10, GPR183, SNX10, LINC00484, ZMIZ1, LRBA, CMA1, ACE, HSPA1A, PTPN11, CASR,
PLA2G4A, LTA, SFRP1, CCR6, MPO, CREM, MYO9B, IBD2, CRTC3, TBC1D9, CLDN4, MEP1A, ARHGEF6, OSMR, REG4, RNASE3, MLH1, CXCL11, GNAI2, EBI3, IL12A, BCL11B, DEFA6, IDH2, IRF6,
PLAU, PDIA4, TEX41, ENTPD1, IL26, DECR1, STAT4, THADA, HGF, MAML2, IKBKG, JAK3, KLRK1, GSTM1, SLIT2, ELOVL7, B3GAT1, GPER1, APOE, ITPA, CXCR2, SPDEF, IL4, MPZ, NFKB1,
ERGIC1, MTHFR, PRDM1, PSC, IPO8, KRT8, MBL2, TERF2, MIR34C, DAP, KSR1, EGF, CCND1, NOTCH1, PLA2G1B, IL37, GNA12, NTRK1, ARPC2, CAST, CASP1, IL25, CUX1, MUC5B, CELSR3,
PPARG, DUOX2, VNN1, STING1, ACTB, FZD4, MIR301A, IDUA, ATN1, RABEPK, SOD1, PLA2R1, MCAT, RSPO3, APC2, SLC15A4, IL18RAP, IL9, TIMP1, TUBD1, IMMT, SYN3, ICA1, PYGO2, AMACR,
IL10RB, PTPRU, IL27, MIR224, NGF, REG1B, PON1, CRTC3-AS1, IL31, MUC4, INAVA, TRAF3IP2, HSPA2, CCL14, JAK2, AGR2, NFATC1, MYLK, NOD2, UGT1A1, DNMT1, IL13, ADAM15, KLF6, MMP2,
TSPO, HPGDS, TLR1, EGR1, S100A10, TRIM39, LCN2, GRN, NAT2, LPL, DUSP16, TREM2, HMGB1, MLN, GABPA, HLA-A, FTO, SDC1, CTLA4, CD14, MIR132, PRKAB1, MMP3, CYBB, COX5A,
SLC15A1, NR1I2, IL32, PAPPA, PTPRH, NOX1, SH2B3, F2, GRAP2, ALPI, TLR8, TLR3, FOXP3, CCL2, ETS1, MMP12, IL6ST, MIR155, TLR6, MIR223, SFTPD, HLA-DQA1, RASSF1, VIPR1, IL19,
KRT1, TYK2, PTPN22, CCR3, IGF2, CCR5, IFI16, RTEL1-TNFRSF6B, GC, GCY, EGLN2, GPR18, MT-CO2, CARINH, CCL5, CPOX, HPRT1, SPMIP8, SLC52A1, TRPV1, CXCL16, CXCL12, AGT, TNFRSF1B, ADCY3,
ACAD8, FLJ31356, ENO1, NPSR1, CYP2D6, RAP1A, TRIM63, IDO1, SAA1, DUOX1, MORC4, LRPPRC, EEF1A1, TERT, ATF6, OCLN, PTPN2, ACKR1, IL34, CCDC26, ST14, KRAS, KAT2A, DSG2, ARRB2,
ZGPAT, RTN4, IL1B, RNF19A, IFIH1, LPP, C10orf55, CBR3-AS1, NELL1, IFNAR1, IL22, S100A9, TPMT, CCDC88B, VEGFA, ERAP1, IL3, IBD4, LTBR, OPRM1, LTB, STK24, TNFRSF11B, MAPK8, NLRP3,
GDF1, LILRB4, DEFB4B, CD69, TCF21, MIP, FCGR1A, FERMT1, MUC2, NPS, RNU1-1, ARMH1, ESR1, HLA-B, SERPINE1, LPAR3, CERS1, CUL2, PRRT2, SKAP2, BW16, PILRA, CDX2, LRRK2, TM9SF4,
P2RX5, DMBT1, CD163, PARK7, MAST3, HSPA1B, ACSL1, HSPA4, ADORA3, CHGA, MST1, CCL11, TPI1, PHB1, CD160, TGFB1, TREM1, CEACAM6, VDAC1, MIR346, CRX, TSPAN14, RPLP0, BTNL2, CAMK2A,
TNFRSF14, TFF1, DBA2, ATXN2, KLRC4-KLRK1, ESR2, PRKCB, MIR31, IBD3, LGR6, TUFM, CCL15, WNT1, CYP3A4, RBM45, CCL7, HLA-G, TMEFF2, IL11, IL7, SDS, DCLRE1C, CIT, NOS3, G6PC3,
PROC, ADAMDEC1, PLA2G6, IFNA1, PLAA, TRAF3IP2-AS1, HLA-DPB1, COX8A, TRIB2, CDC37, HAMP, FNDC4, CXCR4, CSF2RA, FLG, ADAM17, CD47, IL6R, LINC02888, POU2F1, IL33, DHX16, PTGER4, PADI4, NFIL3,
LANCL1, PTPRS, ITGAL, SLC16A1, IL1A, FCN1, MAGI3, PDGFB, IL23R, FCRL3, C1GALT1C1, LITAF, SMAD7, CD44, CARD8, TLR2, TNFSF4, CNR2, PDZK1, IRF5, NHERF1, RNU1-4, GPR151, TNFSF15, MMP13,
BDKRB2, TLR7, IL23A, MAP1LC3B, POLDIP2, LPXN, CCL26, JAK1, SH2B1, DEFB4A, SBNO2, CD24, RAC2, HMOX1, LANCL2, ACP1, CRP, NTSR1, IBD7, CD226, GSTT1, CXCL5, REXO2, PROK2, NFKBIA,
GLB1, GLI3, EDN1, IRF4, FAM20C, C4B, XBP1, XIAP, RIPK1, MIR200B, GAPDH, SLC22A4, HORMAD2, ITLN1, BLTP1, INTS11, STAT6, SOAT1, HSP90B1, IRF1, MUC5AC, AHSA1, MUC6, TFF2, MPRIP,
CHI3L1, EMD, BAS, PLAT, DNMT3B, IL18, TACR2, IL15, LOC105369230, EBNA1BP2, PMP22, FEN1, FASN, SLC6A4, TNFRSF1A, NR4A1, TNF, ICAM1, ICAM3, BSN, PTGS1, FCGR3A, FPR2, APOA4, MIR1246,
MICA, GNAO1, RARRES2, LYZ, LGALS1, MAP3K8, SCLT1, IL12B, PTCH1, IL18R1, VDR, SMAD3, IAPP, SPHK1, ALB, AFTPH, MIR122, TP63, TBPL1, TNFSF14, PTGS2, AICDA, DPP4, BCL2, CD99,
CX3CL1, LGALS3, CIITA, TFF3, LY96, PRKAA1, PSMD7, SPMIP7, GPR166P, IFNGR2, LINC01194, TNFRSF12A, TIRAP, APC, CLEC7A, IL17REL, KIF21B, CAMP, PSTPIP1, IGF1R, GALC, MUC13, STATH, VCAM1, GRID2IP,
MRGPRX1, TCOF1, SOCS3, HDAC7, GCKR, MAPK1, TIAL1, LINC-ROR, CFB, IBD8, MIR10A, SLC9A3, MIR595, L1CAM, IL4R, NR4A2, ATXN2L, MICB, MIR135B, PRDX2, HSD11B2, IL17D, FAM171B, MMP9, RGS14,
SLC22A1, FGFR2, BTBD8, TLR4, CXCL8, LACC1, KLKB1, PLCG2, IL2RA, P2RX7, FGF7, TFIP11, DEFB103B, SULT1E1, TACR1, TBC1D24, CFTR, REG1A, CCL20, MIR146A, NTS, F5, KNG1, SLC23A1, IL24,
AMBRA1, NXPE1, GH1, LINC00824, UBAC2, NCAM1, FGF20, IL10RA, C3, SLAMF8, NTN1, MIR21, MAGT1, PTGES, RPSA, HT, HLA-C, MAGI2, ERBB4, UBC, MCTS1, ERF, PSAP, CPEB4, DLG5,
MTOR, CD40, IPMK, VENTX, POP7, PKM, CAVIN3, DEFA5, GPR35, HPS1, ABCB1, TRAF6, PTPRC, KCNA3, HIF1A, CCNE1, HLA-DRB1, CMM, DRD2, OXER1, ITGA4, IL21R, SPP1, GPR65, CBR1,
CBS, GSTK1, TLR9, GPR3, PANX1, WAS, TCF4, TET2, CCND3, UBE2L3, EPHB4, NCF2, SCAMP3, RAG2, MMP1, SLCO6A1, PC, NCF4, CARD9, TLR5, NRG4, MEFV, CLDN1, ITGAX, IFNL2,
NKX2-3, HLA-DQB2, SP140, AIMP2, CCN2, MUC1, MICE, CDKAL1, PON3, IL1RN, CLDN2, ERAP2, TNFRSF4, NR0B1, DEFB103A, FER, FAS, HNF4A, SLC25A3, AREG, KRT18, WIPF1, SFRP2, PON2, ITGB2,
UNC5CL, S100B, ARSA, TAB2, TNFRSF6B, CUL1, CELIAC2, RSPO2, IL17A, NDRG4, IRGM, CXCR3, CD36, MYDGF, IGAN1, BACH2, ISG20, DMRT1, PTK2B, CNR1, KCNN4, CRNKL1, GLI1, SEMA6D, CUZD1,
SELENOP, STAT5A, MIF, FCN2, SLC11A2, AMZ1, NFE2L2, PAK1, COMMD1, PLG, TAC1, ANXA1, CHMP2B, ABCG2, IL15RA, PNPLA3, MYD88, ANKZF1, GBP1, EIF2A, GSTM2, SNX20, TTC7A, CD19, HSP90AA1,
ULK1, ACHE, IL2, NR1H4, ANKRD55, SIRT1, PDCD1, ERN1, ZNF300, ALOX5, SERPINA13P, MRC1, DLD, NLRP1, CSF3, SLC28A3, FOXO4, STX2, PRH1, BRCA1, DENND1B, MMP7, FCGR3B, SLC2A14, AGER,
RPLP2, FUT2, IBD5, C17orf67, LOC102724560, REEP6, ARHGEF2, IDH1, PER3, FOXP1, CXCL10, IGFBP3, SCART1, RIPK2, BANK1, CBX3, EEF1A2, GNE, CD68, LINC01193, EZR, AHR, NOS2, AIM2, CDC42SE2,
SLAIN2, MIR665, CSF3R, ASAH2, CD40LG, RAC1, CORIN, IL22RA2, DBP, NR5A2, PUS10, ITGB8, MBTPS1, IMPDH1, FCGR2A, IBD21, IGF1, RORC, ZFP90, TAB2-AS1, OSM, NR3C1, IFNA13, ADORA2B, PITX1-AS1,
DUSP29, KLK1, CLOCK, MIR150, IL33R, LINC00598, FAT1, HLA-DQB1, PGP, HPSE, RUNX3, TERF2IP, MRGPRX3, LEP, MLKL, IL16, IL21, CDKN1B, PRH2, SLC22A23, EGFR, NAMPT, SLC22A5, REL, CD28,
LILRB1, FGF2, S100A8, CDYL2, GUCY2C, GP2, MARCHF1, CD1D, SMAD5, TPSD1

Set: Inflammatory Bowel Diseases
